Organism: Homo sapiens
Source: Harmonizome dataset DGIdb Drug Targets 2026
Set type: drug
Association: protein-drug associations by data aggregation and curation
Measurement: association by data aggregation

Genes (12):
CDCA3, USP5, NEDD4L, NELFCD, GNB3, NOS1AP, NOS3, PRKCA, KCNE1, NOS1, PDE4D, BDNF

Gene list: DIURETIC
An agent that promotes the excretion of urine through its effects on kidney function. (Chemical Entities of Biological Interest Ontology, CHEBI_35498)
Link: https://dgidb.org/results?searchType=drug&searchTerms=DIURETIC
